# neural cell, trachea

Organism: Homo sapiens
Source: Human Reference Atlas ASCT+B tables
Organ: trachea

Gene markers (3):
LAMA2, NRXN1, TIMP3

Protein markers (1):
- TUBB3 (tubulin beta 3 class III)

Located in: pulmonary nerve plexus
